man1
Homo sapiens, Harmonizome dataset GeneRIF Biological Term Annotations

Set type: biological term
Association: gene-biological term associations from literature-supported statements describing functions of genes
Measurement: association by literature curation

Genes (7):
- LEMD3 (LEM domain containing 3)
- TGFB1 (transforming growth factor beta 1)
- SMAD3 (SMAD family member 3)
- BANF1 (barrier to autointegration nuclear assembly factor 1)
- PPM1A (protein phosphatase, Mg2+/Mn2+ dependent 1A)
- SMAD2 (SMAD family member 2)
- EMD (emerin)
